PLIN2
Homo sapiens, miEAA, miRTarBase mature

microRNAs (2):
hsa-miR-148a-5p, hsa-miR-30a-5p
